Organism: Rattus norvegicus
Source: Rat Genome Database disease ontology annotations
Evidence codes: ISO sequence orthology

Genes annotated directly (1):
- Por: ISO from OMIM; ISO from ClinVar PMID:14758361

Disease: cytochrome P450 oxidoreductase deficiency
A steroid inherited metabolic disorder that is characterized by combined deficiency of P450C17 and P450C21 and accumulation of steroid metabolites and that has material basis in homozygous or compound heterozygous mutations in the POR gene, which encodes cytochrome p450 oxidoreductase, on chromosome 7q11.2.
Identifier: DOID:0080925
Synonyms: congenital adrenal hyperplasia due to cytochrome P450 oxidoreductase deficiency; disordered steroidogenesis due to cytochrome P450 oxidoreductase deficiency; DISORDERED STEROIDOGENESIS DUE TO POR DEFICIENCY
Parent terms: is a autosomal recessive disease; is a steroid inherited metabolic disorder
